Disease: Crigler-Najjar syndrome type 1
Species: Homo sapiens
Database: GenCC gene-disease validity submissions
Identifier: MONDO:0021020

Genes (1):
- UGT1A1 (UDP glucuronosyltransferase family 1 member A1): definitive (autosomal recessive, Ambry Genetics); definitive (autosomal recessive, Laboratory for Molecular Medicine); supportive (autosomal recessive, Orphanet) PMID:9039987 PMID:9497253; definitive (autosomal recessive, G2P) PMID:9039987 PMID:9295054; 1 more
